Organism: Homo sapiens
Source: ChEA3 tissue library, lung
Content: genes co-expressed with the factor in samples of this tissue

Co-expressed genes (300):
RIF1, ALMS1, MDN1, PRR14L, MED13, BPTF, ZNF460, BIRC6, USP34, CEP350, FRYL, BDP1, NF1, SMG1, ERCC6L2, BRWD1, ATM, NSD1, GPATCH2L, TUT4, CPLANE1, ZBED6, CHD9, DICER1, RANBP2,
PFN1P2, CEP97, UBN2, LCOR, TASOR2, ATRX, KNTC1, ZNF451, TULP4, TRPM7, VPS13B, ASH1L, KMT2A, DYNC2H1, PIKFYVE, CHD8, RBM12B, CPSF2, CRYBG3, KMT2C, ZBTB37, APC, ZNF407, ERCC6, ANKRD17,
HELZ, ATAD2B, CLASP2, PHF3, NHLRC2, NBPF9, ANKRD36, USP24, ICE2, TOR1AIP2, SLF2, PHIP, DMXL1, ATR, ARFGEF1, ZNF678, CEP192, UBR5, TRIP11, CLOCK, MYCBP2, PSMD10P1, AVL9, WDFY3, TRIP12,
BAZ2B, ICE1, SHPRH, TNRC6B, RICTOR, CHD7, TAOK1, ZZZ3, HERC1, PUS7L, SETX, MIB1, MTR, TASOR, CHD6, RNF169, CEP295, ANAPC1, HUWE1, ZNF782, SETD2, BLTP1, SCAF8, ZFYVE16, SACK1A,
ATG2B, KIF1B, UBA6, UBR3, PRRC2C, PDS5A, ERBIN, SMG1P1, ZNF736, USP9X, TPR, BRWD3, ARHGAP5, PIK3C2A, UBE3A, RP11-1023L17.1, VPS13A, LRBA, DST, MDM4, PCM1, MKLN1, AKAP9, FER, STXBP4,
ZNF780B, SMC6, PCNX1, ARFGEF2, GDAP2, CCDC144BP, LRIG2, BOD1L1, CEP290, ELK4, ZMYM2, CLDN20, NIPBL, U2SURP, NBEAL1, CTD-2540L5.9, ANKRD26, ALG10B, ZC3H14, KNL1, TET1, AGO3, CDK13, ZNF507, ZNF91,
CNOT1, KANSL1, MBD5, SP3, ZNF587, FNIP1, ARID1B, REV3L, ZNF510, SPG11, TAS2R30, TAS2R64P, PCNX4, ARHGEF12, MTRNR2L1, MTX3, LTN1, RLIM, GAPVD1, RP11-829H16.5, ZNF124, HEATR1, PHC3, VPS13C, UBR1,
RIMBP3C, CLASP1, PRSS48, PANK3, NRDE2, FANCM, VCPIP1, VIRMA, ZNF280D, ZNF292, SCAF11, SMAD2, DIP2B, PLCG2, LPP, ZNF43, BRCA2, TBL1XR1, DNAJC13, APPBP2, NBPF20, ZNF462, DGKH, LIG3, NUFIP2,
LNPEP, SNX13, KDM5A, TCF20, ZNF141, LRRC37A4P, HECTD1, TRIM33, RC3H1, BTAF1, TOGARAM1, HSPD1P11, ZNF814, ZNF107, RALGAPB, ZNF236, ZNF714, ECPAS, NDUFS1, GEN1, CBX5, NR2C2, XRN1, ZNF264, GTF2I,
RANBP17, HECTD4, PBRM1, ZNF562, MATR3, INTS2, TNKS, BNIP3P42, MON2, SPDYE16, ZNF286A, BRIP1, RP11-508N12.3, MTRNR2L8, ARID2, ZNF891, MYO9A, DOP1A, SFT2D2, AAK1, RBAK, MMS22L, RP11-274B21.1, MED13L, INTS6,
SMG1P3, PRDX3P4, ZMYM1, ZNF254, DDHD1, UBR4, ASXL2, NAA25, SLC60A2, TTC3, GOLGB1, TAS2R18P, ZNF417, POMK, MFN1, NOPCHAP1, ZC3H11A, NOL9, ZNF644, XPO1, ZMYM4, DIS3, SZT2, SBNO1, PLLP,
CCDC88A, TLK2, SOS1, SF3B3, RPGRIP1L, FANCC, ZNF621, FZD3, SENP5, SMC5, N4BP2, RP11-568G11.4, INO80D, ZFYVE26, WDR36, SPICE1, CCDC144A, RFX7, NCBP1, XPO4, ZNF121, GSTCD, TIGD1, PGAP1, MTRNR2L12

Transcription factor: MGA (MAX dimerization protein MGA)
